Organism: Homo sapiens
Source: Enrichr
Each entry lists human proteins that interact, or are predicted to interact, with a virus or viral protein.

## Cercopithecine betaherpesvirus 5 membrane protein US27A (gene: US27A)
Genes: SRC, YWHAE, STAT1, STAT3, YWHAQ, GRB2, YWHAZ

## Cercopithecine betaherpesvirus 5 DNA packaging terminase subunit 1 (gene: UL89)
Genes: PKM, YWHAG, AHCY, YWHAE, YWHAB, ARRB2, GRB2, YWHAZ

## Cercopithecine betaherpesvirus 5 protein UL13 (gene: UL13)
Genes: YWHAG, YWHAE, YWHAB, YWHAQ, SFN, YWHAZ, YWHAH

## Cercopithecine betaherpesvirus 5 protein US23 (gene: US23)
Genes: YWHAG, YWHAE, YWHAB, YWHAQ, SFN, YWHAZ, YWHAH

## Cercopithecine betaherpesvirus 5 membrane protein RL11S (gene: RL11S)
Genes: YWHAG, YWHAE, YWHAB, YWHAQ, SFN, YWHAZ, YWHAH

## Cercopithecine betaherpesvirus 5 protein UL117 (gene: UL117)
Genes: YWHAG, YWHAE, YWHAB, YWHAQ, SFN, YWHAZ, YWHAH

## Cercopithecine betaherpesvirus 5 multifunctional expression regulator (gene: UL69)
Genes: YWHAG, YWHAE, YWHAB, YWHAQ, SFN, YWHAZ, YWHAH

## Cercopithecine betaherpesvirus 5 protein UL116 (gene: UL116)
Genes: YWHAG, YWHAE, YWHAB, YWHAQ, SFN, YWHAZ, YWHAH

## Cercopithecine betaherpesvirus 5 protein UL84 (gene: UL84)
Genes: YWHAG, YWHAE, YWHAB, YWHAQ, SFN, YWHAZ, YWHAH

## Cercopithecine betaherpesvirus 5 tegument protein TRS1 (gene: TRS1)
Genes: YWHAG, YWHAE, YWHAB, YWHAQ, SFN, YWHAZ, YWHAH

## Cercopithecine betaherpesvirus 5 envelope glycoprotein H (gene: UL75)
Genes: APP, YWHAG, YWHAE, YWHAB, YWHAQ, SFN, YWHAZ, YWHAH

## Cercopithecine betaherpesvirus 5 tegument protein UL7 (gene: UL103)
Genes: YWHAG, YWHAE, YWHAB, YWHAQ, SFN, YWHAZ, YWHAH

## Cercopithecine betaherpesvirus 5 membrane protein US29 (gene: US29)
Genes: YWHAG, YWHAE, YWHAB, YWHAQ, SFN, YWHAZ, YWHAH

## Cercopithecine betaherpesvirus 5 membrane protein O20 (gene: O20)
Genes: YWHAG, YWHAE, YWHAB, YWHAQ, SFN, YWHAZ, YWHAH

## Cercopithecine betaherpesvirus 5 protein UL38 (gene: UL38)
Genes: YWHAG, YWHAE, YWHAB, YWHAQ, SFN, YWHAZ, YWHAH

## Cercopithecine betaherpesvirus 5 protein O21 (gene: O21)
Genes: YWHAG, YWHAE, YWHAB, YWHAQ, SFN, YWHAZ, YWHAH

## Cercopithecine betaherpesvirus 5 protein O23 (gene: O23)
Genes: YWHAG, YWHAE, YWHAB, YWHAQ, SFN, YWHAZ, YWHAH

## Cercopithecine betaherpesvirus 5 DNA polymerase processivity subunit (gene: UL44)
Genes: PCNA, ITGA4, CTNNB1, YWHAQ, GRB2, YWHAZ

## Cercopithecine betaherpesvirus 5 tegument protein UL24 (gene: UL24)
Genes: YWHAG, YWHAE, YWHAB, YWHAQ, SFN, YWHAZ, YWHAH

## Cercopithecine betaherpesvirus 5 protein UL49 (gene: UL49)
Genes: YWHAG, YWHAE, YWHAB, YWHAQ, SFN, YWHAZ, YWHAH

## Chandipura virus large protein
Genes: YWHAG, YWHAE, YWHAB, YWHAQ, SFN, YWHAZ, YWHAH

## Chapare mammarenavirus glycoprotein precursor
Genes: PCNA, YWHAE, YWHAQ, BRCA1, GRB2, ESR1, YWHAZ

## Colorado tick fever virus VP12
Genes: YWHAG, YWHAE, YWHAB, YWHAQ, SFN, YWHAZ, YWHAH

## Colorado tick fever virus VP4
Genes: YWHAG, YWHAE, YWHAB, YWHAQ, SFN, YWHAZ, YWHAH

## Colorado tick fever virus VP8
Genes: YWHAG, YWHAE, YWHAB, YWHAQ, SFN, YWHAZ, YWHAH

## Colorado tick fever virus VP7
Genes: YWHAG, YWHAE, YWHAB, YWHAQ, SFN, YWHAZ, YWHAH

## Cowpox virus CPXV046 protein (gene: CPXV046 CDS)
Genes: APP, SRC, DDX3X, STAT1, STAT3, EP300, GRB2

## Cowpox virus CPXV098 protein (gene: CPXV098 CDS)
Genes: YWHAG, YWHAE, YWHAB, YWHAQ, SFN, YWHAZ, YWHAH

## Cowpox virus CPXV118 protein (gene: CPXV118 CDS)
Genes: YWHAG, RB1, YWHAE, YWHAB, YWHAQ, SFN, YWHAZ, YWHAH

## Cowpox virus Rpo132 or CPXV157 protein (gene: rpo132)
Genes: PCNA, POLR3A, POLR2J2, POLR2I, POLR2J, POLR2L

## Cowpox virus CPXV024 protein (gene: CPXV024 CDS)
Genes: SRC, STAT1, STAT3, BRCA1, GRB2

## Cowpox virus CPXV068 protein (gene: CPXV068 CDS)
Genes: YWHAG, YWHAE, YWHAB, YWHAQ, SFN, YWHAZ, YWHAH

## Cowpox virus CPXV102 protein (gene: CPXV102 CDS)
Genes: YWHAG, YWHAE, YWHAB, YWHAQ, SFN, YWHAZ, YWHAH

## Cowpox virus CPXV010 protein (gene: CPXV010 CDS)
Genes: APP, STAT1, STAT3, EP300, GRB2, SIRT1, SQSTM1

## Cowpox virus CPXV217 protein (gene: CPXV217 CDS)
Genes: SERPINB12, RB1, SERPINB2, RBL2, CSNK2A1, EP300

## Cowpox virus CPXV172 protein (gene: CPXV172 CDS)
Genes: YWHAG, YWHAE, YWHAB, YWHAQ, SFN, YWHAZ, YWHAH

## Cowpox virus CPXV141 protein (gene: CPXV141 CDS)
Genes: YWHAG, YWHAE, YWHAB, YWHAQ, SFN, YWHAZ, YWHAH

## Cowpox virus CPXV059 protein (gene: CPXV059 CDS)
Genes: YWHAG, YWHAE, YWHAB, YWHAQ, SFN, YWHAZ, YWHAH

## Cowpox virus CPXV143 protein (gene: CPXV143 CDS)
Genes: YWHAG, YWHAE, YWHAB, YWHAQ, SFN, YWHAZ, YWHAH

## Cowpox virus CPXV009 CDS (gene: CPXV009 CDS)
Genes: SMAD3, SRC, STAT1, STAT3, ATM, GRB2, ESR1


Collection: Virus-Host PPI P-HIPSTer 2020
